Organism: Homo sapiens
Source: Enrichr library Pfam InterPro Domains
Set type: genes whose proteins contain a domain or belong to a family
Resource: ftp://ftp.ebi.ac.uk/pub/databases/interpro/

Genes (76):
- ASGR1 (asialoglycoprotein receptor 1)
- ASGR2 (asialoglycoprotein receptor 2)
- ATRN (attractin)
- ATRNL1 (attractin like 1)
- BCAN (brevican)
- CD207 (CD207 molecule)
- CD209 (CD209 molecule)
- CD248 (CD248 molecule)
- CD302 (CD302 molecule)
- CD69 (CD69 molecule)
- CD72 (CD72 molecule)
- CD93 (CD93 molecule)
- CHODL (chondrolectin)
- CLEC10A (C-type lectin domain containing 10A)
- CLEC11A (C-type lectin domain containing 11A)
- CLEC12A (C-type lectin domain family 12 member A)
- CLEC12B (C-type lectin domain family 12 member B)
- CLEC17A (C-type lectin domain containing 17A)
- CLEC18C (C-type lectin domain family 18 member C)
- CLEC1A (C-type lectin domain family 1 member A)
- CLEC1B (C-type lectin domain family 1 member B)
- CLEC2B (C-type lectin domain family 2 member B)
- CLEC2D (C-type lectin domain family 2 member D)
- CLEC2L (C-type lectin domain family 2 member L)
- CLEC3A (C-type lectin domain family 3 member A)
- CLEC3B (C-type lectin domain family 3 member B)
- CLEC4A (C-type lectin domain family 4 member A)
- CLEC4C (C-type lectin domain family 4 member C)
- CLEC4D (C-type lectin domain family 4 member D)
- CLEC4E (C-type lectin domain family 4 member E)
- CLEC4F (C-type lectin domain family 4 member F)
- CLEC4G (C-type lectin domain family 4 member G)
- CLEC4M (C-type lectin domain family 4 member M)
- CLEC5A (C-type lectin domain containing 5A)
- CLEC6A (C-type lectin domain containing 6A)
- CLEC7A (C-type lectin domain containing 7A)
- CLEC9A (C-type lectin domain containing 9A)
- COLEC10 (collectin subfamily member 10)
- COLEC11 (collectin subfamily member 11)
- COLEC12 (collectin subfamily member 12)
- FCER2 (Fc epsilon receptor II)
- FREM1 (FRAS1 related extracellular matrix 1)
- IPR001304
- KLRB1 (killer cell lectin like receptor B1)
- KLRC1 (killer cell lectin like receptor C1)
- KLRC2 (killer cell lectin like receptor C2)
- KLRC3 (killer cell lectin like receptor C3)
- KLRD1 (killer cell lectin like receptor D1)
- KLRF1 (killer cell lectin like receptor F1)
- KLRG1 (killer cell lectin like receptor G1)
- KLRG2 (killer cell lectin like receptor G2)
- LAYN (layilin)
- LOC348174
- LOC497190
- LY75 (lymphocyte antigen 75)
- MBL2 (mannose binding lectin 2)
- MRC1 (mannose receptor C-type 1)
- MRC2 (mannose receptor C-type 2)
- NCAN (neurocan)
- OLR1 (oxidized low density lipoprotein receptor 1)
- PKD1L2 (polycystin 1 like 2 (gene/pseudogene))
- PLA2R1 (phospholipase A2 receptor 1)
- PRG2 (proteoglycan 2, pro eosinophil major basic protein)
- PRG3 (proteoglycan 3, pro eosinophil major basic protein 2)
- REG1A (regenerating family member 1 alpha)
- REG1B (regenerating family member 1 beta)
- REG3A (regenerating family member 3 alpha)
- REG3G (regenerating family member 3 gamma)
- REG4 (regenerating family member 4)
- SELE (selectin E)
- SELL (selectin L)
- SFTPA1 (surfactant protein A1)
- SFTPA2 (surfactant protein A2)
- SFTPD (surfactant protein D)
- THBD (thrombomodulin)
- VCAN (versican)

Gene list: Lectin C
